response to heat
Danio rerio, FishEnrichr library Phenotype GeneRIF Predicted zscore

Set type: genes predicted for the term from their co-expression with genes already linked to it

Genes (45):
actn3a adcyap1b appb atp1a2a bhlhe22 cacng2a camk2n2b cav3 cplx2a dlx4b dlx5a dpysl3 ebf2 ebf3a egfl6 en2a eno2 gap43 glra1 gnb1a hsp70.3 id4 irx4a isl2a mab21l1
mybpc2b myhz2 mylpfa ngs nme2b.2 nxph1 opn4.1 pdcd4b pou3f2b ptmaa rapsn rtn4b sgca shox six3b slc6a5 sox4b stac3 tmod4 tnni2a.4
